# anterior segment dysgenesis

Organism: Homo sapiens
Source: Rat Genome Database disease ontology annotations
Evidence codes: EXP inferred from experiment; IAGP association of genotype and phenotype; ISO sequence orthology; ISS sequence or structural similarity

An eye disease that is characterized by iris hypoplasia, an enlarged or reduced corneal diameter, corneal vascularization and opacity, posterior embryotoxon, corectopia, polycoria, an abnormal iridocorneal angle, ectopia lentis, and anterior synechiae between the iris and posterior corneal surface and is located in the anterior segment of the eye.

Genes annotated directly (19):
- ADAMTS17 (ADAM metallopeptidase with thrombospondin type 1 motif 17): IAGP from ClinVar PMID:19836009
- COL4A1 (collagen type IV alpha 1 chain): IAGP from ClinVar PMID:17078022
- CPAMD8 (C3 and PZP like alpha-2-macroglobulin domain containing 8): EXP from CTD; IAGP from ClinVar PMID:32499604
- CYP1B1 (cytochrome P450 family 1 subfamily B member 1): EXP from CTD; IAGP from ClinVar PMID:10655546; IAGP from ClinVar PMID:25741868
- EYA1 (EYA transcriptional coactivator and phosphatase 1): IAGP from ClinVar
- FOXC1 (forkhead box C1): IAGP from ClinVar PMID:28492532; IAGP from ClinVar PMID:32499604; ISO PMID:10767326
- FOXE3 (forkhead box E3): IAGP PMID:11159941
- GJA8 (gap junction protein alpha 8): IAGP from ClinVar PMID:25741868
- ITPR1 (inositol 1,4,5-trisphosphate receptor type 1): IAGP from ClinVar PMID:25741868
- MYOC (myocilin): IAGP from ClinVar PMID:11004290
- OCA2 (OCA2 melanosomal transmembrane protein): IAGP from ClinVar PMID:25741868
- PAX6 (paired box 6): IAGP from ClinVar PMID:32499604
- PITX2 (paired like homeodomain 2): IAGP from ClinVar; IAGP from ClinVar PMID:20881294; IAGP from ClinVar PMID:25741868; 2 more
- PITX3 (paired like homeodomain 3): EXP from CTD PMID:18989383; IAGP PMID:18989383; ISS from MouseDO
- PTCH1 (patched 1): IAGP from ClinVar PMID:25637381
- PXDN (peroxidasin): EXP from CTD; IAGP from ClinVar; IAGP from ClinVar PMID:25741868; 2 more
- RBP4 (retinol binding protein 4): IAGP from ClinVar PMID:25741868
- RYR1 (ryanodine receptor 1): IAGP from ClinVar PMID:18414213
- TSC1 (TSC complex subunit 1): ISS from MouseDO

Further genes annotated to more specific terms (14):
BMP4, ARHGAP35, DAB1, EPHB2, CAPRIN2, RARG, BCOR, B3GLCT, PRPF8, PITRM1, FAT1, FAT4, IFT140, VSX1

Identifier: DOID:0060648
Synonyms: anterior segment anomalies; anterior segment developmental anomaly; anterior segment mesenchymal dysgenesis; anterior segment ocular dysgenesis; ASMD; ASOD
Parent terms: is a monogenic disease; is a sclerocornea; is a syndrome; is a iris disease; is a Eye Abnormalities
Child terms with annotated genes: anterior segment dysgenesis 1 (2); anterior segment dysgenesis 2 (2); anterior segment dysgenesis 3 (2); anterior segment dysgenesis 4 (1); anterior segment dysgenesis 5 (16); anterior segment dysgenesis 6 (1); anterior segment dysgenesis 7 (2); anterior segment dysgenesis 8 (2); Craniofacial Anomalies and Anterior Segment Dysgenesis Syndrome (1)
